Organism: Homo sapiens
Source: miEAA, miRTarBase mature

microRNAs (15):
- hsa-miR-1296-5p
- hsa-miR-155-5p
- hsa-miR-218-5p
- hsa-miR-24-3p
- hsa-miR-3606-3p
- hsa-miR-365a-3p
- hsa-miR-365b-3p
- hsa-miR-423-5p
- hsa-miR-4477a
- hsa-miR-4480
- hsa-miR-513a-3p
- hsa-miR-513c-3p
- hsa-miR-615-3p
- hsa-miR-6783-5p
- hsa-miR-877-5p

microRNA set: CHD8
